lateral lingual swelling
Mus musculus, Alliance of Genome Resources curated wild-type expression

Identifier: EMAPA:17189
Parent terms: part of lingual swelling
Child terms with annotated genes: lateral lingual swelling epithelium (7); lateral lingual swelling mesenchyme (4)
Aspect: anatomical structure

Genes expressed here (5):
- Bmp2 (bone morphogenetic protein 2): (TS18, RNA in situ) PMID:10330496
- Bmp4 (bone morphogenetic protein 4): (TS18, RNA in situ) PMID:10330496
- Fgf8 (fibroblast growth factor 8): (TS18, RNA in situ) PMID:10330496
- Itm2a (integral membrane protein 2A): (TS20, RNA in situ) PMID:11461004
- Shh (sonic hedgehog signaling molecule): (TS18, RNA in situ) PMID:10330496

Further genes annotated to more specific terms (4):
- Pax9 (paired box 9)
- Capn6 (calpain 6)
- Six4 (sine oculis-related homeobox 4)
- Tnfrsf19 (tumor necrosis factor receptor superfamily, member 19)
